Organism: Homo sapiens
Source: Probes & Drugs

Targets (6):
- ALDH1A1 (aldehyde dehydrogenase 1 family member A1): biochemical pActivity 4.5
- SIRT5 (sirtuin 5): biochemical pActivity 4.75
- LMNA (lamin A/C): biochemical pActivity 4.95
- RORC (RAR related orphan receptor C): biochemical pActivity 4.95
- RXFP1 (relaxin family peptide receptor 1): biochemical pActivity 4.4
- HPGD (15-hydroxyprostaglandin dehydrogenase): biochemical pActivity 4.65

Compound: WAY-345073
